# BIOCARTA_CELL2CELL_PATHWAY

Organism: Mus musculus
Source: MSigDB 2026.2.Mm, BioCarta pathways

Cell to Cell Adhesion Signaling. Interactions between cells responsible for cell to cell adhesion also can communicate signals into the cellular interior, often involving interactions with cytoskeletal elements to produce changes in cell motility, migration, proliferation and shape. The cadherins are cell surface adhesion molecules that help form tight junctions between cells such as formation of epithelial cell layers. E-cadherin inactivation has been implicated in cancer development. In addition to mediating adhesion with other cells, cadherins transduce signals into cells through interactions with the catenins. Catenins probably affect actin cytoskeletal function through interactions with proteins like actinin and vinculin. Catenins also probably trigger changes in cell shape and motility with signals through the Rho small GTPases. Another important cell adhesion molecule is CD-31, or PECAM-1, involved in the formation of junctions between endothelial cells, cell migration, migration of lymphocytes, and regulation of lymphocyte activation. Src phosphorylates PECAM-1 on tyrosine residues causing SHP-2 association with PECAM-1. Paxillin acts as an adaptor protein between proteins involved in adhesion signaling like FAK and src and cytoskeletal elements. In addition to signals created by adhesion molecules to alter cellular responses, other signaling pathways can alter adhesion through components of the focal adhesion complex.

Members (9):
Actn2, Actn3, Bcar1, Csk, Ctnna1, Ctnna2, Ctnnb1, Pecam1, Vcl
